Organism: Rattus norvegicus
Source: miEAA, miRBase Pubmed precursor

microRNAs (4):
rno-mir-190a-2, rno-mir-208a, rno-mir-205, rno-mir-190a-1

microRNA set: 12554859
